Organism: Danio rerio
Source: FishEnrichr library GO Biological Process GeneRIF
Set type: genes linked to the term through PubMed papers that mention both

Genes (10):
- akt1 (AKT serine/threonine kinase 1)
- cdx4 (caudal type homeobox 4)
- epb41l5 (erythrocyte membrane protein band 4.1 like 5)
- gpc4 (glypican 4)
- hoxb1b (homeobox B1b)
- mib1 (MIB E3 ubiquitin protein ligase 1)
- pou5f3 (POU domain, class 5, transcription factor 3)
- tcf7l1a (transcription factor 7 like 1a)
- wnt5b (wingless-type MMTV integration site family, member 5b)
- znfl1 (zinc finger-like gene 1)

Gene set: neural plate development (GO:0001840)
